glutamate receptor binding
Homo sapiens, miEAA, miRPathDB GO Molecular function mature

microRNAs (3):
hsa-miR-205-5p, hsa-miR-214-3p, hsa-miR-1208
